ZNF667 (zinc finger protein 667)
Homo sapiens, ChEA3 tissue library, hematopoietic

Content: genes co-expressed with the factor in samples of this tissue

Co-expressed genes (300):
FAM90A2P, AC018735.1, PLP1, CTD-3233P19.8, RP11-307A17.2, CIMAP1C, RPS20P22, ARHGEF9, SIRT1, CTD-2521M24.4, GNAI1, UCK2, GOLGA6L3P, TRPM6, SPOCD1, HES2, CROCCP3, FAM90A17, PPEF1, PATJ, RP1-217P22.2, ZNF414, GJC1, RP11-548K12.3, OR10AG1,
OBSCN-AS1, ZNF729, RP11-429A20.2, DYNC1I1, FTLP3, RP11-810H18.1, TRUB2, EFCAB10, SRCIN1, THAP12P4, CFAP54, ATOH7, SLC4A8, RSPH1, RP11-456A14.1, CXCL1P1, EIF5P2, ELL2P3, CLDN25, UBTFL3, PTGES3P5, RP11-44N17.2, RP4-724P12.2, COQ6, AC008914.1,
MARK2P4, RP11-118H4.3, ST6GALNAC2P1, RP11-79M21.3, RXFP3, OR5AL1, AF238378.7, SPEM2, WNT8A, MTCO2P5, RP11-223J15.2, RP11-667M19.5, GSDMB, OR5AC2, OR2AL1P, RP11-561N12.8, RP11-428I12.1, ZC3H8, SP3, OR4A18P, RP4-666O22.3, LYZL4, GGT6, PIGPP4, RP11-787P24.4,
RP11-25D10.2, PGAM1P13, ADAM7, OR4K6P, RP11-616K6.1, HTR3B, ZNF556, CH17-60O17.11, IGHVII-44-2D, OR51A4, RP11-397K18.1, PCDHB9, SSTR2, TRIM63, LIPF, EPPIN, CIMIP5, HNRNPA1P54, RIGI, ZNF550, ZC3H11D, PECR, VN1R4, AC009274.6, SAGE4P,
FAM177A1, LCE2B, CFL1P8, KRTAP2-2, RP11-1037D22.1, GDPGP1, OR8U3, RP11-68D16.2, OR4A14P, PRAMEF30P, PCDHB1, INSYN1, RP11-104H15.12, SLC52A1, CCDC24, FAM90A27P, DLK2, RP11-101E19.7, RP11-174C7.1, RP11-96F8.1, XDH, ACOT12, CHDH, AC060834.2, MOBP,
SLC13A4, RNF7P1, CHN2, CPA4, PCDHA10, DMKN, C6orf141, RP11-401N16.2, RPL23AP87, RP11-310N16.1, TSPAN10, WIZP1, CDKL5, MARVELD3, TMEM213, TEX9, LINC02210, LLNLF-18A12.1, KRTAP13-4, CLN6, GAPDHP15, NOP56P2, ARHGAP29, MAP2K5, CA5A,
CTD-2516K3.3, HAMP, SLC35E3, TATDN3, PLPP2, CEP89, MYH13, RP11-139G7.1, RP11-28B23.1, PRSS27, CNDP1, HMGB3P27, ACSM2A, NPFFR1, RP11-440D17.2, CATSPER2P1, GNRHR2, GPR157, LARGE1, ZNF793, RIMS2, ZSCAN31, DBNDD1, KCNH6, LINC03042,
SLC29A4, SHISA9, CCDC122, GHR, CTCFL, AACS, TSLIG3C, GK5, TTL, DBX1, SYT5, POU2F3, POC1B, AC008072.1, EIF5AP4, AGTR2, CATSPER2, ADAM29, OLA1P1, AMN1, KLF8, CALHM4, CDK5RAP1, RBM22P2, MMP21,
CATIP, WDPCP, COL28A1, ADGRG2, MUC21, KRTAP7-1, PRKN, RP11-339F13.2, PDLIM2, GPX2, ITIH5, SCIN, RP5-1063M23.3, API5, ETF1P2, IGHVII-30-43, AC093826.1, AP002962.1, DRAXIN, PDE4C, CPS1, KCTD1, RP11-129H15.1, DDX52, ZNF592,
CTC-479C5.11, GALR1, ST8SIA1, AC016712.1, LLGL2, DENND2A, DMRT2, WNT9B, ZNF713, ZBTB8A, TMC2, IFT22, AP4S1, FGF13, CTB-147N14.7, BSNDP4, HSD3BP1, AC009947.2, TIPE3, NOTCH4, TNFRSF19, RP11-153F5.2, SPATA6L, NUGGC, FAM153B,
AC137527.2, RP1-202I21.3, RP11-564H18.1, CYP3A137P, AC006335.10, ZNF599, RP11-529J17.5, RP11-17E15.1, AC063956.1, AC063956.2, FXYD6P3, RP11-627K11.5, TSPY21P, IGHVII-62-1, AC005042.1, AC006499.9, AC007322.5, AC008622.1, AC008641.1, AC011380.1, AC012363.1, AC016734.1, AC018902.1, AC022210.1, AC026449.1,
AC055866.1, AC069499.1, AC073130.2, AC091304.1, AC098784.1, AC104581.1, AC105009.1, AC126407.1, AL049872.1, AL138751.1, AL158839.1, AL356135.1, AP001888.1, CR759815.1, CR847794.1, CT476828.15, CT476828.7, CT476828.8, CTD-2031P19.4, GU182354.5, GU182358.3, HCG19P, IGHD1-1, IGHD1-14, IGHD1-20
